# Lethality, Complete Penetrance MP:0011400

Organism: Mus musculus
Source: Enrichr library MGI Mammalian Phenotype Level 4 2024
Set type: genes associated with a phenotype
Resource: http://www.informatics.jax.org/

Genes (33):
- Adar (adenosine deaminase, RNA-specific)
- Arid1b (AT-rich interaction domain 1B)
- Asxl1 (ASXL transcriptional regulator 1)
- Bcas2 (BCAS2 pre-mRNA processing factor)
- Bmpr2 (bone morphogenetic protein receptor type 2)
- Chd7 (chromodomain helicase DNA binding protein 7)
- Clp1 (CLP1, cleavage and polyadenylation factor I subunit)
- Cul3 (cullin 3)
- Dip2c (disco interacting protein 2 homolog C)
- Eef1a1 (eukaryotic translation elongation factor 1 alpha 1)
- Erg (ETS transcription factor)
- Fbxw7 (F-box and WD-40 domain protein 7)
- Gad1 (glutamate decarboxylase 1)
- Gnao1 (guanine nucleotide binding protein, alpha O)
- Ikzf1 (IKAROS family zinc finger 1)
- Insm1 (insulinoma-associated 1)
- Itgb1 (integrin beta 1 (fibronectin receptor beta))
- Kdm4c (lysine (K)-specific demethylase 4C)
- Mecom (MDS1 and EVI1 complex locus)
- Nemf (nuclear export mediator factor)
- Oca2 (oculocutaneous albinism II)
- Pax1 (paired box 1)
- Pfn1 (profilin 1)
- Picalm (phosphatidylinositol binding clathrin assembly protein)
- Pitpna (phosphatidylinositol transfer protein, alpha)
- Plk3 (polo like kinase 3)
- Pkd1 (polycystin 1, transient receptor potential channel interacting)
- Ruvbl2 (RuvB-like AAA ATPase 2)
- Sfpq (splicing factor proline/glutamine rich (polypyrimidine tract binding protein associated))
- Smarcd2 (SWI/SNF related BAF chromatin remodeling complex subunit D2)
- Taok1 (TAO kinase 1)
- Tcf7l2 (transcription factor 7 like 2, T cell specific, HMG box)
- Vangl2 (VANGL planar cell polarity 2)
